# Mettl3

Organism: Mus musculus
Source: miEAA, TransmiR Transcription factors precursor

microRNAs (54):
- mmu-mir-7013
- mmu-mir-153
- mmu-mir-568
- mmu-mir-5106
- mmu-mir-7236
- mmu-mir-1894
- mmu-mir-6946
- mmu-mir-3094
- mmu-mir-763
- mmu-mir-6973a
- mmu-mir-692-3
- mmu-mir-6905
- mmu-mir-6948
- mmu-mir-5622
- mmu-mir-7214
- mmu-mir-6917
- mmu-mir-423
- mmu-mir-6540
- mmu-mir-101c
- mmu-mir-1967
- mmu-mir-7665
- mmu-mir-3078
- mmu-mir-340
- mmu-mir-6928
- mmu-mir-5620
- mmu-mir-6942
- mmu-mir-7119
- mmu-mir-5104b
- mmu-mir-7073
- mmu-mir-3063
- mmu-mir-6236
- mmu-mir-6952
- mmu-mir-7075
- mmu-mir-324
- mmu-mir-3084-2
- mmu-mir-124-1
- mmu-mir-6345
- mmu-mir-6902
- mmu-mir-7115
- mmu-mir-6546
- mmu-mir-7658
- mmu-mir-1933
- mmu-mir-704
- mmu-mir-6964
- mmu-mir-7011
- mmu-mir-6992
- mmu-mir-6938
- mmu-mir-148b
- mmu-mir-670
- mmu-mir-7216
- mmu-mir-7069
- mmu-mir-6371
- mmu-mir-7071
- mmu-mir-101b
